# protein serine/threonine kinase activator activity

Organism: Candida albicans SC5314
Source: Gene Ontology annotations
Aspect: molecular function
Evidence codes: IBA biological aspect of ancestor; IEA electronic annotation; IMP mutant phenotype

Binds to and increases the activity of a protein serine/threonine kinase.

Genes annotated directly (7):
- CDC42 (Rho family GTPase): enables, IEA
- CKB2 (casein kinase 2 regulatory subunit): enables, IEA
- DBF4 (protein serine/threonine kinase activating protein): enables, IBA
- HYM1 (Hym1p): enables, IBA
- KIC1 (putative serine/threonine protein kinase): enables, IBA
- RHB1 (putative GTPase): enables, IEA; IBA
- SAK1: enables, IMP PMID:28337802

Further genes annotated to more specific terms (6):
- CAALFM_C101820CA (TFIIH complex kinase subunit)
- BUR2 (Bur2p)
- CAALFM_C104090CA (uncharacterized protein)
- TFB3 (TFIIH/NER complex subunit)
- CKS1 (cyclin-dependent protein kinase regulatory subunit)
- CLB2 (B-type cyclin)

Identifier: GO:0043539
Synonyms: protein ser/thr kinase activator activity
Parent terms: is a protein kinase activator activity
Child terms with annotated genes: cyclin-dependent protein serine/threonine kinase activator activity (6)
